Organism: Mus musculus (genes given as human orthologs)
Source: Harmonizome dataset MPO Gene-Phenotype Associations
Set type: phenotype
Association: gene-phenotype associations from phenotyping studies of knockout mice
Measurement: association by various assays depending on phenotype

Genes (46):
- NTF3 (neurotrophin 3)
- TBC1D32 (TBC1 domain family member 32)
- FOXP1 (forkhead box P1)
- NF1 (neurofibromin 1)
- BMPR2 (bone morphogenetic protein receptor type 2)
- FLNA (filamin A)
- PLXND1 (plexin D1)
- CHRD (chordin)
- DVL3 (dishevelled segment polarity protein 3)
- ALDH1A2 (aldehyde dehydrogenase 1 family member A2)
- DVL2 (dishevelled segment polarity protein 2)
- SOX4 (SRY-box transcription factor 4)
- NRP1 (neuropilin 1)
- TFAP2A (transcription factor AP-2 alpha)
- CITED2 (Cbp/p300 interacting transactivator with ED-rich tail 2)
- RXRA (retinoid X receptor alpha)
- ATE1 (arginyltransferase 1)
- WDPCP (WD repeat containing planar cell polarity effector)
- PARVA (parvin alpha)
- SEMA3C (semaphorin 3C)
- LTBP1 (latent transforming growth factor beta binding protein 1)
- FUZ (fuzzy planar cell polarity protein)
- NXN (nucleoredoxin)
- ADAM19 (ADAM metallopeptidase domain 19)
- LRP1 (LDL receptor related protein 1)
- SOX11 (SRY-box transcription factor 11)
- MRTFB (myocardin related transcription factor B)
- PCSK5 (proprotein convertase subtilisin/kexin type 5)
- VEGFA (vascular endothelial growth factor A)
- PNN (pinin, desmosome associated protein)
- EDNRA (endothelin receptor type A)
- RDH10 (retinol dehydrogenase 10)
- SSR1 (signal sequence receptor subunit 1)
- SNX17 (sorting nexin 17)
- HOXA3 (homeobox A3)
- TAB1 (TGF-beta activated kinase 1 (MAP3K7) binding protein 1)
- IFT88 (intraflagellar transport 88)
- PCSK6 (proprotein convertase subtilisin/kexin type 6)
- PAX3 (paired box 3)
- LRP2 (LDL receptor related protein 2)
- CC2D2A (coiled-coil and C2 domain containing 2A)
- IFT140 (intraflagellar transport 140)
- NDST1 (N-deacetylase and N-sulfotransferase 1)
- ECE1 (endothelin converting enzyme 1)
- TBX1 (T-box transcription factor 1)
- JUN (Jun proto-oncogene, AP-1 transcription factor subunit)

Gene list: aorticopulmonary septal defect
an abnormal communication in the septum between the aorta and pulmonary artery, resulting from incomplete separation of the common tube of the truncus arteriosus and the aorticopulmonary trunk (Mammalian Phenotype Ontology, MP_0010651)
Link: http://www.informatics.jax.org/searches/Phat.cgi?id=MP:0010651
